abnormal cerebellar cortex morphology
Mus musculus (genes given as human orthologs), Harmonizome dataset MPO Gene-Phenotype Associations

any structural anomaly of the thin mantle of grey matter that covers the surface of each cerebral hemisphere, including the six layers of nerve cells and the nerve pathways that connect them; together, these regions are responsible for the processes of conscious thought, perception, emotion and memory as well as advanced motor function (Mammalian Phenotype Ontology, MP_0004097)

Link: http://www.informatics.jax.org/searches/Phat.cgi?id=MP:0004097
Set type: phenotype
Association: gene-phenotype associations from phenotyping studies of knockout mice
Measurement: association by various assays depending on phenotype

Genes (207):
PLCB4, ATF2, MKS1, ATM, CLCN7, NFIB, IL1RAPL1, PHYH, NPAS3, GRID2, PRKAB1, ARSA, POMK, AKAP12, CAMK4, EDARADD, ATXN7, PEX2, KLHL1, DPYSL5, ADGRG1, CEP290, APC2, CADPS2, PLP1,
ATP1B2, ALS2, LMNB2, GRIN2C, CACNA2D2, ATXN1, ARSG, HERC1, MAPK8IP2, NEUROD4, PITPNA, STUB1, PDS5A, UBE4B, FA2H, CBLN1, ZNF423, CHP1, VIM, AARS1, THRB, LRP2, GAS1, GPR37L1, ATP2B2,
MAP2, SGCE, LRP8, EN2, ANK1, FGFR1, CXCR4, ZIC4, PURA, RORA, EPM2A, DNM1, PPT1, CNTN1, CASP3, SLC1A3, PFDN5, DSCAM, ADAMTS4, KL, FOXB1, CCR10, NFIA, PSAP, PLXNB2,
HSD17B4, USP14, OTX1, ABL1, ANK3, SERPINE2, DAB1, RELN, COMMD3-BMI1, SCYL1, CDKN2C, EEF1A2, MECP2, TPP1, GLI3, CERS1, GNAS, LGI1, NAPA, WNT1, GLB1, MYO5A, INPP4A, FGF17, SUMF1,
ASS1, AKT3, MAP1B, DNER, PRNP, GJC2, IREB2, KIF14, CTNNA2, TMEM176B, AFF1, STK38L, SPARCL1, TMEM67, SIL1, PTCH1, LYST, PAX6, TNIK, FZD4, CCND2, L1CAM, SPTBN2, SMPD1, AGTPBP1,
PI4K2A, PDYN, FOXP2, NTRK2, ABCD2, SEMA4C, FKRP, PTF1A, LMX1A, ACP2, PLXNA2, ZBTB18, ATXN2, TRPC3, EGFR, CERS2, PVALB, AP4B1, GABRB3, KCNJ6, CLN3, RB1, GM2A, CSTB, NR1D1,
MYH10, ATP7A, ATOH1, VLDLR, AGA, MET, GNPAT, ERBB3, RPL27A, KRT1, ARCN1, FIGN, CACNA1A, NPC1, UNC5C, CRYBB2, CDK5R1, TOR1A, TRIM2, FMR1, MTHFR, CDK5, UGT8, SLC9A1, PAFAH1B1,
CP, AIFM1, EN1, KHDRBS1, NDUFS4, DAB2IP, HEXB, EBF2, SKOR2, POU1F1, NCOA1, TP53, NPC2, IDUA, ZIC1, CIT, AHI1, NAGLU, POMGNT1, SCN8A, PAX5, ASTN1, MID1, GLI2, PREX2,
QKI, B4GALT2, MSX2, BCL2L2, CNTNAP1, GLRB, CEND1
